Organism: Homo sapiens
Source: miEAA, miRPathDB Reactome mature

microRNAs (27):
hsa-miR-615-3p, hsa-miR-4758-5p, hsa-miR-590-5p, hsa-miR-652-3p, hsa-miR-320b, hsa-miR-21-5p, hsa-miR-484, hsa-miR-6748-5p, hsa-miR-6759-5p, hsa-miR-6766-5p, hsa-miR-27b-3p, hsa-miR-6878-5p, hsa-miR-6726-5p, hsa-miR-27a-3p, hsa-let-7e-5p, hsa-miR-302a-5p, hsa-miR-138-5p, hsa-miR-186-5p, hsa-miR-5591-5p, hsa-miR-6822-3p, hsa-miR-760, hsa-miR-6756-5p, hsa-miR-6835-5p, hsa-miR-920, hsa-miR-214-3p,
hsa-miR-6793-5p, hsa-miR-324-5p

microRNA set: PKMTs methylate histone lysines
